Set: MP_ABNORMAL_MEAN_CORPUSCULAR_HEMOGLOBIN
Species: Mus musculus
Database: MSigDB 2026.2.Mm, Mammalian Phenotype Ontology
Description: anomalies in the average levels of hemoglobin contained in an erythrocyte
Exact source: MP:0001589

Members (532):
4921509C19Rik, 5730455P16Rik, A1cf, Abca4, Abcb4, Abcc2, Abcg5, Abcg8, Acsf2, Actl6a, Add1, Add2, Adgrf5, Adgrl4, Adora1, Afmid, Agfg2, Agpat1, Agtr1a, Ahrr, Ahsp, Aicda, Anapc7, Ank1, Ankrd13c,
Ano4, Ap2a1, Ap2a2, Ap4e1, Arap1, Arhgap22, Arhgap25, Arhgap30, Arid3a, Arpc1b, Arpc2, Arrb1, Arrdc5, Asah1, Asxl1, Atg16l1, Atn1, Atosb, Atp11b, Atp11c, Atp13a3, Atp4a, Atp5mg, Atp6v1b2, Atp8b1,
Atpaf1, Atrn, B230219D22Rik, Baz1a, Bcl2l11, Bcl2l15, Bcorl1, Bdh2, Bhlhe40, Bicra, Bicral, Bin2, Blvra, Bmp6, Bnip2, Bola1, Bpgm, Brd2, Bscl2, Btf3, Btg1, Btg2, C1qtnf7, C2cd5, Cap2,
Carhsp1, Cav1, Cavin3, Ccdc51, Ccdc57, Ccl26, Ccnt1, Cct3, Cdh23, Cdk2ap2, Cdk5rap2, Cdk6, Cdkl1, Cdsn, Cep290, Cert1, Cfh, Chic1, Chn1, Chp1, Chsy1, Ckb, Clcnkb, Cldn12, Clec10a,
Clpp, Clptm1, Cnppd1, Cog6, Col4a5, Copg1, Coro1c, Cp, Cplx4, Cpox, Cpq, Cript, Csnk1g1, Csnk1g3, Ctsa, Cttnbp2nl, Cxcr2, Cyp2c23, Dbnl, Dcaf10, Dcaf15, Ddx46, Ddx6, Dhfr, Dkk1,
Dkk3, Dlk1, Dmd, Dnajc13, Dnajc7, Dnajc8, Dnm2, Dnmt3l, Dock9, Dop1a, Dpp8, Dtx3, Dtx3l, Duoxa2, Dusp16, Ebna1bp2, Ecrg4, Efcc1, Ehd1, Ehf, Eif2ak1, Eif2b2, Eif2b3, Elavl1, Elmo1,
Elmod1, Eml1, Epb41, Epb41l4a, Epn3, Eps15, Eps15l1, Eps8l2, Ercc3, Ercc5, Erfe, Espn, Exd1, Exoc6, Exosc8, Ezh2, Fabp7, Fam135a, Fam53b, Fbxo10, Fbxo7, Fcer1g, Fcho2, Fech, Fhip1a,
Fibp, Fmo1, Fnbp1, Foxn2, Foxo3, Fryl, Fuom, Fyttd1, G6pdx, Gak, Gatm, Gcsh, Ghrhr, Gimap6, Gipc3, Gnao1, Gnb2, Gnptg, Golt1a, Gpatch4, Gpc4, Gpi1, Gpr146, Gpr15, Gramd1c,
Gramd2b, Gsdma3, Gsto1, Gt(ROSA)26Sor, Gtpbp4, Gulo, H1f10, H2-M5, H4c16, Hba-a1, Hba-x, Hbb-bh2, Hbq1a, Hbs1l, Hcfc2, Hdac1, Heg1, Hemgn, Heph, Hjv, Hk1, Hmbox1, Hmbs, Hook2, Hspb1,
Hycc1, Idh2, Il2, Il2ra, Insig1, Ints3, Ints9, Ipo8, Irag1, Ireb2, Irf8, Itch, Itgam, Itgb3, Jmjd4, Kat2b, Kbtbd8, Kcnb1, Kcne2, Kctd1, Kctd3, Kctd9, Kel, Kit, Kitl,
Klf1, Klf13, Klf14, Klf16, Kmt2b, Kmt2d, Kmt2e, Knstrn, Laptm5, Lbr, Lclat1, Lcn2, Lepr, Lgmn, Lmbrd1, Lmnb1, Lpin2, Lrfn2, Lrfn5, Lrpprc, Lsm11, Lsm14b, Ltbp1, Ltbp3, Lyst,
Maneal, Marchf8, Mbd1, Mccc2, Mcmbp, Mfsd2b, Mgat4b, Mgme1, Mgrn1, Mical3, Micu1, Mir144, Mir451a, Mki67, Mlx, Mmaa, Mmp11, Mon1b, Mpp1, Mpv17, Msn, Mst1, Mtmr3, Mtor, Myl12b,
Mylip, Myo1c, Ncoa3, Necap2, Nell1, Nemp1, Nexmif, Nfe2l2, Nfx1, Nherf2, Nkg7, Nptn, Nsmf, Nsun2, Ntaq1, Nufip2, Nutm1, Oprl1, Osbp, Osbpl6, Osm, Otoa, Pabpc1l, Pacsin2, Padi4,
Pak2, Pan3, Panx1, Pate2, Pcdhb10, Pde1b, Pepd, Pex3, Phf20l1, Phf8, Picalm, Pik3cb, Pitpnm1, Plaat3, Plbd2, Plcl2, Pld3, Plekha5, Plekhf2, Plpp3, Pls3, Plxna2, Pnpt1, Pofut4, Ppia,
Ppie, Ppp1cc, Ppp1r15a, Ppp2r2b, Ppp2r5c, Ppp6r1, Prkaa1, Prkab1, Prkag1, Prkd1, Prkg1, Prmt9, Prom2, Prpf39, Prpf6, Psen2, Ptcd3, Ptges2, Ptpn2, Ptpra, Ptprz1, Pxylp1, Pycr2, Pygm, Qrich1,
R3hcc1l, Rab10, Rab11a, Rab11b, Rab2a, Rab36, Rab3gap1, Rab3il1, Rab3ip, Rab40c, Rab43, Rab5a, Rac1, Rai2, Rasa1, Rasa3, Rasgrp3, Rbp4, Rdx, Rft1, Rhag, Rhbdf1, Rhbdf2, Rimklb, Ripply3,
Rlim, Rnaseh2a, Rnf10, Rnf123, Rnf13, Rnf168, Rnf214, Rnf43, Rrad, Rrbp1, Sap30, Sar1b, Sarnp, Scfd1, Sepsecs, Sesn1, Setd6, Sgms1, Shld1, Sik3, Skida1, Slbp, Slc11a2, Slc20a1, Slc29a3,
Slc30a8, Slc38a2, Slc38a4, Slc40a1, Slc4a1, Slc6a14, Slc6a20b, Slc7a1, Slfn14, Smarcal1, Smarce1, Smc3, Son, Sox18, Spns2, Spring1, Sptb, Sqstm1, Stat1, Steap3, Stk35, Stmn3, Stox2, Stra6l, Strn4,
Stt3b, Stx17, Stx2, Susd1, Svop, Tas2r102, Tat, Tbc1d9b, Tbx22, Tcim, Tenm1, Tent5c, Tex21, Tfr2, Tfrc, Thoc1, Thsd1, Tlk1, Tmem237, Tmem256, Tmem79, Tmprss15, Tmprss6, Tnip1, Tomm22,
Tomm40, Tpcn1, Tpi1, Trappc10, Trappc2l, Trappc9, Trf, Trim10, Trim66, Trim8, Trip13, Trmt2a, Tspan18, Tubal3, Txndc11, Txnl1, Ubac1, Ube2d1, Ube2i, Ube2j2, Ubl7, Ubn2, Ubr7, Uckl1, Umodl1,
Unk, Usp1, Usp11, Usp19, Usp21, Usp22, Usp24, Usp33, Usp37, Vangl1, Vkorc1l1, Vsig4, Wars1, Wdr38, Wdr41, Wee1, Xbp1, Xrcc5, Zbtb21, Zc3h7a, Zcchc2, Zfp106, Zfp574, Zfp644, Zfp7,
Zfp729b, Zfyve26, Zmynd8, Zswim1, Zswim6, Zwilch, Zzef1
